# Childhood absence epilepsy ORPHA:64280

Organism: Homo sapiens
Source: Enrichr library Orphanet Augmented 2021
Set type: genes associated with a disease
Resource: http://www.orphadata.org/

Genes (106):
HRH3, ST8SIA3, SLITRK1, SLC8A2, DPYSL5, ZDHHC22, SLC2A1, HPCA, CRHR1, MYT1, LRRTM1, TLCD3B, CNTN2, SCG3, CAMKV, TMEM151B, LHFPL4, OPCML, NCAN, CA10, FUT9, TTYH1, SLC12A5, SEPTIN3, UNC13A,
GRID2, ELAVL3, OLFM3, MMD2, GAD2, CACNA1B, SHISA7, CACNA1H, BRSK2, STXBP5L, ACTL6B, SNCB, LRRC4B, NRXN1, KCNJ9, CHD5, GRIA2, KIF5C, BSN, SH3GL2, SYNPR, GABRA5, SYT4, SCRT1, FAXC,
CELF3, KIF5A, CELF5, ASIC2, JRK, UNC5D, SNAP25, MAPK8IP2, MAST1, PRR36, PAK5, GABRA1, VSTM2B, ADGRA1, SNAP91, APLP1, GAP43, TMEM179, SYP, KCNQ2, RIMS4, SRCIN1, PRKCG, TMEM59L, LINGO1,
CASKIN1, GABRB3, BRSK1, CACNG7, SRRM3, CTNNA2, ATCAY, CPLX2, ASTN1, CDK5R2, SRRM4, PCDH8, KIF1A, PTPN5, GABRG2, CLVS2, GDAP1L1, CCDC177, NYAP1, CDH22, ABCC8, SYT3, KCNC1, PHF21B, ATP2B3,
JPH3, CHRNA4, NDRG4, ADGRL1, SULT4A1, NSG2
